ZNF773 (Homo sapiens): relations recorded in curated interaction databases

ZNF773 interacts with CBX5 (IntAct/BioGRID) [PMID 20562864]; CUL3 (BioGRID) [PMID 35563538]; HASPIN (BioGRID) [PMID 33961781]; IPO8 (BioGRID) [PMID 33961781]; JUNB (IntAct) [PMID 20195357]; RNF4 (BioGRID) [PMID 29180619]; SOX13 (BioGRID) [PMID 33961781]; TLK1 (IntAct/BioGRID) [PMID 32296183]; TRIM28 (BioGRID) [PMID 33961781]; TRIM39 (BioGRID) [PMID 33961781]; TRIM41 (IntAct/BioGRID) [PMID 32296183]; VIRMA (BioGRID) [PMID 29507755]; ZNF629 (BioGRID) [PMID 33961781]; ZNF689 (BioGRID) [PMID 33961781].